Organism: Homo sapiens
Source: Enrichr library Cancer Cell Line Encyclopedia
Set type: genes highly expressed in a cancer cell line relative to other lines
Resource: https://portals.broadinstitute.org/ccle/home

Genes (64):
ADGRF4 ADH7 ANO1 ANXA10 ARTN ASB2 CALML3 CAPNS2 CCL26 CFAP251 CLCA2 CYP4F11 CYP4F2 DMRT2 DRD5 DSC3 DSG3 DUOX1 ENTPD3 FADD FAT2 FYB1 FZD10 GBP6 IGHMBP2
IL36G IRX4 KRT1 KRT14 KRT5 KRT6A LMX1B LOC100292680 LOC100507033 LOC100652994 LOC387895 LTO1 LYPD5 MDFI MIR9-1HG MRPL21 NMRAL2P NR0B1 PART1 PAX9 PKP1 PPFIA1 PPP4R4 PTHLH RASSF9
RYR1 SACK1B SCGB1A1 SERPINB13 SLC6A6 SOST SOX15 SPRR2A TDRD5 TP63 TPCN2 TPRXL TTC22 VSIG10L

Gene list: TE11 OESOPHAGUS
